PD084554
Homo sapiens, Probes & Drugs

Targets (5):
- ABL1 (ABL proto-oncogene 1, non-receptor tyrosine kinase): biochemical pActivity 8.3
- MAPK14 (mitogen-activated protein kinase 14): biochemical pActivity 6.6
- PDGFRA (platelet derived growth factor receptor alpha): biochemical pActivity 7.01
- PDGFRB (platelet derived growth factor receptor beta): biochemical pActivity 7.01
- SRC (SRC proto-oncogene, non-receptor tyrosine kinase): biochemical pActivity 6.82
